Organism: Homo sapiens
Source: DSigDB
Evidence: PubChem bioassay activity

Targets (5):
- AHR (aryl hydrocarbon receptor): Potency 8.6349 uM; AhR Potency (uM) 17.903 uM; AhR Potency (uM) 44.0264 uM; Potency 62.1889 uM
- ALDH1A1 (aldehyde dehydrogenase 1 family member A1): Potency 1.9953 uM
- ESR1 (estrogen receptor 1): Potency 9.8563 uM; Potency 24.3365 uM
- NFE2L2 (NFE2 like bZIP transcription factor 2): Potency 2.371 uM
- NFKBIA (NFKB inhibitor alpha)

Compound: 2-Aminoanthracene
